GO term: protein phosphatase 4 complex
Species: Arabidopsis thaliana
Database: Gene Ontology annotations
Description: A protein serine/threonine phosphatase complex formed by the catalytic subunit of protein phosphatase 4 plus one or more regulatory subunits.
Identifier: GO:0030289
Parent terms: is a protein serine/threonine phosphatase complex
Aspect: cellular component
Evidence codes: IBA biological aspect of ancestor; IEA electronic annotation; IPI physical interaction

Genes annotated directly (3):
- AT3G06670 (binding protein): part of, IPI with PPX1, PPX2 PMID:28586645; IBA; IEA
- AT5G17070 (serine/threonine-protein phosphatase 4 regulatory subunit-like protein): part of, IEA
- AT5G49390 (serine/threonine-protein phosphatase 4 regulatory subunit-like protein): part of, IBA; IEA
